Organism: Homo sapiens
Source: TFLink, small- and large-scale evidence

Targets (1):
- HOXB8 (homeobox B8)

Transcription factor: HOXC10 (homeobox C10)
